GO term: translocon complex
Species: Saccharomyces cerevisiae S288C
Database: Gene Ontology annotations
Description: A protein complex that constitutes a specific site of protein translocation across the endoplasmic reticulum, which involves the signal recognition particle receptor. The complex contains a core heterotrimer of alpha, beta and gamma subunits, and may contain additional proteins.
Identifier: GO:0071256
Parent terms: is a membrane protein complex; is a endoplasmic reticulum protein-containing complex; part of rough endoplasmic reticulum membrane
Child terms with annotated genes: Sec61 translocon complex (5); Ssh1 translocon complex (3)
Aspect: cellular component
Evidence codes: IPI physical interaction

Genes annotated directly (7):
- SBH1 (Arf family guanine nucleotide exchange factor SBH1): part of, IPI PMID:20826819
- SEC61 (translocon subunit SEC61): part of, IPI PMID:20826819
- SEC62 (Sec63 complex subunit SEC62): part of, IPI PMID:20826819
- SEC63 (protein-transporting protein SEC63): part of, IPI PMID:20826819
- SEC66 (Sec63 complex subunit SEC66): part of, IPI PMID:20826819
- SEC72 (Sec63 complex subunit SEC72): part of, IPI PMID:20826819
- SSS1 (translocon subunit SSS1): part of, IPI PMID:20826819

Further genes annotated to more specific terms (2):
- SBH2 (Arf family guanine nucleotide exchange factor SBH2)
- SSH1 (Ssh1p)
